nqo1
Homo sapiens, Harmonizome dataset GeneRIF Biological Term Annotations

NAD(P)H dehydrogenase, quinone 1. This gene is a member of the NAD(P)H dehydrogenase (quinone) family and encodes a cytoplasmic 2-electron reductase. This FAD-binding protein forms homodimers and reduces quinones to hydroquinones. This protein's enzymatic activity prevents the one electron reduction of quinones that results in the production of radical species. Mutations in this gene have been associated with tardive dyskinesia (TD), an increased risk of hematotoxicity after exposure to benzene, and susceptibility to various forms of cancer. Altered expression of this protein has been seen in many tumors and is also associated with Alzheimer's disease (AD). Alternate transcriptional splice variants, encoding different isoforms, have been characterized. [provided by RefSeq, Jul 2008] (NCBI Entrez Gene Database, 1728)

Set type: biological term
Association: gene-biological term associations from literature-supported statements describing functions of genes
Measurement: association by literature curation

Genes (50):
NQO2 KEAP1 NOS2 GCLM CYP1A1 GSTT1 RAD51 F2RL1 ERCC2 AKT1 SOD3 NQO1 GSTM1 ZFHX3 EPHX1 PPARGC1A ING1 PARP1 ENC1 KMT2A PTPN11 HSP90AA1 ADH4 ALDH2 XRCC1
NFKB1 CYP3A4 MPO NFE2L3 CAT MTHFR SOD2 GGCX PON1 IL10 CEBPA CYP2E1 VKORC1 XRCC3 FANCD2 GSTA1 STUB1 NOS3 TP63 TP53 NFE2L2 GSTP1 GPX1 HMOX1 CYP1A2
